# ZNF536 (zinc finger protein 536)

Organism: Homo sapiens
Source: ChEA3 tissue library, osteoblast
Content: genes co-expressed with the factor in samples of this tissue

Co-expressed genes (299):
TERT, ISL1, AC018738.2, CTA-351J1.1, PSG10P, LYPD3, CTD-2545G14.7, RP11-169K16.8, ATP5F1EP2, PCDH8, GLRXP3, RP11-134F2.7, RSPO4, RPL39P5, RP11-461G12.2, GATA2, RPSAP53, STK24P1, TBX3, SSTR1, RPL3P2, CTD-2410N18.5, PSG9, FAM167A, TRHDE,
PSG6, DMRT2, MRPS36P1, RP11-46D6.4, EEF1A1P1, SNRPEP2, RP11-831H9.11, PSG7, PHF5AP1, AC016739.2, CNN2P1, PSG11, RP11-805F19.4, HOXD12, EIF4BP2, RPS15P5, MTCO1P2, TBX5, HSP90AA6P, RP11-158N24.1, RP11-815N9.2, NPM1P40, GOT2P3, PSG8, PRKG2,
TBX2, PSG4, CTD-2073O6.1, HOXC11, EIF2S2P4, RPSAP48, PRLR, TBX4, SIRPAP1, ETHE1, NPM1P23, OLFM4, SERPINH1P1, CLEC11A, DNAJA1P2, ACKR4, SNX19P2, HNRNPA1P69, RPL26P3, NOP56P1, AC009065.1, SUCLA2P1, COL7A1, AKR1B1P7, RP11-159J3.1,
HOXD13, RPSAP63, TOR4A, RP11-64K7.1, RAB4B-EGLN2, CTD-2576F9.1, AL021546.6, TFAP2A, LGMNP1, CPXM2, SALL1, FYB1, HELZ2, PGM5P4, RP3-509I19.1, CHRM2, NACA3P, EEF1A1P10, RP11-325O24.5, RPS16P8, DLL4, AC002069.5, EEF1A1P36, RPL23AP97, GRTP1,
SHOX, SINHCAFP3, RP4-612B15.2, HOMER3, MSMP, MAGEC2, RAD51L3-RFFL, PROB1, RP11-302M6.4, GPX1P2, FOXF1, RPL13AP3, RP11-564A8.4, TMEM252, PSG3, OGFR, F10, TRNP1, MT1B, GPR150, RPS3AP39, TMA16P1, UCN2, RP11-79P5.10, TMED10P2,
RCC2P5, ABHD17A, CSF3, HOXC13, SNRPGP2, TCIM, AC104534.3, OR1A2, EIF4A1P4, DUX4L34, RP13-88F20.1, LTO1, SST, POTEJ, LLFOS-48D6.2, SFRP1, TLNRD1, HLA-H, METRN, RPL12P26, F7, CAMK2N1, CCDC71L, NRBF2P1, RP11-107F6.4,
MEIS1, RP11-983G14.3, CNNM1, RP11-345J13.1, FOXF2, RP11-114H7.1, RPL36A-HNRNPH2, CTC-260F20.3, ANKRD19P, PSG5, XXBAC-BPG246D15.9, TRABD, GOT2P2, CTC-232H10.1, NEFHP1, ZDHHC23, IL4I1, DKK1, RP3-337H4.6, MT1X, RP11-466J24.1, RP11-78F17.3, KRT19P1, TRAT1, LCE2A,
ADCK5, TRIP6, CCDC85B, GPR4, RP11-333A23.2, BATF2, EEF1A1P4, OAF, CH17-478G19.2, RPS8P10, CPXCR1, HMGB1P42, GRIN2D, AC002310.13, LINC02572, KRT8P18, SOCS1, YBX1P6, RPL3P7, UNC93B2, EEF1A1P19, S1PR3, AC037459.4, UNC93B6, PPP1R35,
CIDEB, CLIC6, RP11-170M17.2, HNRNPA1P26, HIC1, RP4-595K12.1, ISL2, WTAPP1, RP11-655B23.1, FAM162B, RP11-195C7.2, PCDH8P1, TWIST2, ATP6V0CP3, PSMC1P2, SLC25A5P1, RPL18AP16, REN, CIMAP1B, LA16C-3G11.7, EEF1GP1, SNCG, MAB21L1, FAM86GP, IL17RA,
SLX1B, CTSL3P, IRX1, MT1M, ACVRL1, DOCK2, RP11-274E7.2, PARP4P2, VAT1L, PIM3, AGTRAP, HSPA9P1, TNFSF12, NEUROD1, RPL15P20, ID1, CFAP126, GYG1P3, CDC20P1, TYMP, PYCARD, RGL3, SHFL, SDCBP2, CASP1,
PTBP1P, RP11-174O3.1, LY6E, ARID3A, C17orf67, SUPT16HP1, AC069368.3, RP11-1035H13.3, STAMBPL1, IL15RA, CH17-385C13.2, RPS6P22, HMGA1P1, RPL19P20, MASP1, CDC42EP4, TNFSF13B, RPL13P2, RP11-45H22.1, CLMB, MYLKP1, EXOSC3P1, EEF1A1P17, FRMD3, CTD-2140B24.4,
WHAMM, SIM1, DAB1, CTD-2192J16.22, SHC3, OTULINL, TNIP2, HLA-C, EIF3CL, HOXC12, CTC-484M2.1, CEBPB, HSPB3, EIF4EP3, METTL27, LILRB5, RPL3P3, NAMPTP1, FGF23, ZDHHC12, IRX2-DT, PLCXD3, E2F4, ELF3
